# response to forskolin

Organism: Homo sapiens
Source: Gene Ontology annotations
Aspect: biological process
Evidence codes: IEA electronic annotation

Any process that results in a change in state or activity of a cell or an organism (in terms of movement, secretion, enzyme production, gene expression, etc.) as a result of a forskolin stimulus.

Genes annotated directly (2):
- FOS (Fos proto-oncogene, AP-1 transcription factor subunit): involved in, IEA
- JUND (JunD proto-oncogene, AP-1 transcription factor subunit): involved in, IEA

Further genes annotated to more specific terms (14):
CFTR ADCY6 ADCY1 ADCY3 ADCY2 GNAI1 SLC5A5 MIR342 AHR ADCY5 CREB1 RAP1A ADCY8 PIM3

Identifier: GO:1904321
Parent terms: is a response to lipid; is a response to alcohol; is a response to ketone
Child terms with annotated genes: cellular response to forskolin (14)
